# Zimmerman Laband Syndrome

Organism: Homo sapiens
Source: Rat Genome Database disease ontology annotations
Evidence codes: EXP inferred from experiment; IAGP association of genotype and phenotype

Genes annotated directly (2):
- ATP6V1B2 (ATPase H+ transporting V1 subunit B2): EXP from CTD PMID:25915598; IAGP from ClinVar
- KCNH1 (potassium voltage-gated channel subfamily H member 1): EXP from CTD PMID:25915598; IAGP from ClinVar; IAGP from ClinVar PMID:25741868

Further genes annotated to more specific terms (2):
KCNN3, GALNT13

Identifier: DOID:9004260
Synonyms: Laband syndrome; Zimmermann-Laband syndrome
Parent terms: is a gingival fibromatosis; is a syndrome; is a Congenital Hand Deformities; is a Multiple Abnormalities; is a Craniofacial Abnormalities
Child terms with annotated genes: Zimmermann-Laband Syndrome 1 (1); Zimmermann-Laband Syndrome 3 (2); Zimmermann-Laband Syndrome 2 (1)
